Disease: Pigmentation Disorders
Species: Homo sapiens
Database: Comparative Toxicogenomics Database
Identifier: MESH:D010859

Marker or mechanism genes (6):
- MPV17 (mitochondrial inner membrane protein MPV17): PMID 18818194
- KRT14 (keratin 14): PMID 16960809
- A: PMID 32937126, 8146154
- MASP1 (MBL associated serine protease 1): PMID 21258343
- COLEC11 (collectin subfamily member 11): PMID 21258343
- MITF (melanocyte inducing transcription factor): PMID 9158138
